Organism: Homo sapiens
Source: KEA3, Cheng.PPI library
Content: binding partners compiled by Cheng and colleagues

Interacting proteins (9):
- ANAPC11 (anaphase promoting complex subunit 11)
- AR (androgen receptor)
- CDK20 (cyclin dependent kinase 20)
- FZR1 (fizzy and cell division cycle 20 related 1)
- NDUFB7 (NADH:ubiquinone oxidoreductase subunit B7)
- PPP2CB (protein phosphatase 2 catalytic subunit beta)
- SERINC1 (serine incorporator 1)
- SLAMF7 (SLAM family member 7)
- SND1 (staphylococcal nuclease and tudor domain containing 1)

Kinase: MAK (male germ cell associated kinase)
